Organism: Homo sapiens
Source: miEAA, NPInter mature

microRNAs (30):
hsa-miR-103a-2-5p hsa-miR-10b-3p hsa-miR-124-3p hsa-miR-138-2-3p hsa-miR-1912-3p hsa-miR-1972 hsa-miR-1976 hsa-miR-27a-3p hsa-miR-27b-3p hsa-miR-2861 hsa-miR-3155a hsa-miR-3156-5p hsa-miR-3174 hsa-miR-330-3p hsa-miR-362-3p hsa-miR-4276 hsa-miR-4297 hsa-miR-4317 hsa-miR-484 hsa-miR-500b-5p hsa-miR-501-3p hsa-miR-509-3-5p hsa-miR-509-3p hsa-miR-516a-3p hsa-miR-516b-3p
hsa-miR-520f-3p hsa-miR-539-5p hsa-miR-551b-3p hsa-miR-587 hsa-miR-607

microRNA set: RSPO2
